# embryonic limb morphogenesis

Organism: Xenopus tropicalis
Source: Gene Ontology annotations
Aspect: biological process
Evidence codes: IEA electronic annotation

The process, occurring in the embryo, by which the anatomical structures of the limb are generated and organized. A limb is an appendage of an animal used for locomotion or grasping.

Genes annotated directly (1):
- sp9 (Sp9 transcription factor): acts upstream of or within, IEA

Further genes annotated to more specific terms (3):
map3k20, sall1, thra

Identifier: GO:0030326
Parent terms: is a limb morphogenesis; is a embryonic appendage morphogenesis
Child terms with annotated genes: embryonic hindlimb morphogenesis (1); embryonic digit morphogenesis (2)
